Organism: Danio rerio
Source: FishEnrichr library GO Biological Process GeneRIF Predicted zscore
Set type: genes predicted for the term from their co-expression with genes already linked to it

Genes (91):
arxa, ascl1b, boc, cad, carm1, cdh2, cdon, cemip2, cep131, cldn5a, col18a1a, col4a5, col4a6, crabp2a, crb1, crb2a, cyp26c1, dag1, dbx1b, dla, dld, e2f7, efemp2a, epha4a, ephb4a,
ephb4b, fbn3, fezf2, fgfr2, fras1, frem1b, frem3, fzd7a, gbx2, gja9b, gli2a, gli2b, greb1, hapln1a, her12, her8a, hey1, hgfa, hmcn2, hmx1, hoxb1a, hoxb4a, hoxd4a, hsp90aa1.1, igf2bp1,
jam3b, kdm6ba, lama1, lamb1a, lmx1bb, lrp5, mdka, meis1b, meis3, myh10, nes, neurog1, nkx6-1, notch1b, notch3, nr2f2, pax3b, pax6a, pax6b, plod1a, prpf8, rest, robo4, selenon, serpinh1b,
six3b, slc6a9, smarcc1a, smo, sulf1, tbx2b, tnnt2c, unc45b, unc5b, vangl2, vax2, vgll4b, wnt3a, yap1, zap70, zbtb16a

Gene list: positive regulation of neural retina development (GO:0061075)
